Organism: Xenopus tropicalis
Source: Gene Ontology annotations
Aspect: biological process
Evidence codes: ISS sequence or structural similarity

Genes annotated directly (1):
- ntmt1 (N-terminal Xaa-Pro-Lys N-methyltransferase 1): acts upstream of or within, ISS

GO term: N-terminal peptidyl-serine dimethylation
The dimethylation of the N-terminal serine of proteins to form the derivative N,N-dimethylserine.
Identifier: GO:0035572
Parent terms: is a N-terminal protein amino acid modification
